microRNA set: NONMMUG011412
Species: Mus musculus
Database: miEAA, NPInter mature

microRNAs (4):
mmu-miR-184-3p mmu-miR-186-5p mmu-miR-378a-3p mmu-miR-376c-3p
